microRNA set: Submandibular Gland
Species: Mus musculus
Database: miEAA, miRWalk Organs mature

microRNAs (1):
- mmu-miR-21a-5p
